Organism: Homo sapiens
Source: Orphanet rare diseases and associated genes

Associated genes (1):
- AR (androgen receptor): disease-causing germline mutation(s)

Disease: Kennedy disease
Kennedy's disease, also known as bulbospinal muscular atrophy (BSMA), is a rare X-linked recessive motor neuron disease characterized by proximal and bulbar muscle wasting.
Identifier: ORPHA:481
Parent terms: is a Bulbospinal muscular atrophy of adult; is a Genetic neurodegenerative disease; is a Rare male infertility due to testicular endocrine disorder; is a Rare neurodegenerative disease
